Gene set: Negativism
Species: Homo sapiens
Database: Harmonizome dataset DisGeNET Gene-Phenotype Associations
Link: https://www.disgenet.org/browser/0/1/0/C0027562
Set type: phenotype
Association: gene-phenotype associations curated from genetic association studies
Measurement: genetic association by data aggregation from genome-wide association and other genetic association studies

Genes (11):
- AKT1 (AKT serine/threonine kinase 1)
- APOL2 (apolipoprotein L2)
- APOL4 (apolipoprotein L4)
- CHI3L1 (chitinase 3 like 1)
- COMT (catechol-O-methyltransferase)
- DAOA (D-amino acid oxidase activator)
- DRD3 (dopamine receptor D3)
- HTR2A (5-hydroxytryptamine receptor 2A)
- MTHFR (methylenetetrahydrofolate reductase)
- RTN4R (reticulon 4 receptor)
- SYN2 (synapsin II)
